microRNA set: Highly expressed in Thymocyte CD4 CD8
Species: Mus musculus
Database: miEAA, Cellular miRNAome Highly expressed mature

microRNAs (10):
mmu-miR-181b-5p, mmu-miR-16-5p, mmu-miR-191-5p, mmu-miR-181a-5p, mmu-miR-128-3p, mmu-miR-92a-3p, mmu-let-7f-5p, mmu-let-7c-5p, mmu-miR-26a-5p, mmu-miR-142a-5p
